# acyltransferase activity, acyl groups converted into alkyl on transfer

Organism: Danio rerio
Source: Gene Ontology annotations
Aspect: molecular function
Evidence codes: IEA electronic annotation

Catalysis of the transfer of an acyl group from one compound (donor) to another (acceptor), with the acyl group being converted into alkyl on transfer.

Genes annotated directly: enables, IEA (4):
aclya, srcap, aclyb, cs

Further genes annotated to more specific terms (1):
- hmgcs1 (3-hydroxy-3-methylglutaryl-CoA synthase 1 (soluble))

Identifier: GO:0046912
Synonyms: acyltransferase, acyl groups converted into alkyl on transfer; transferase activity, transferring acyl groups, acyl groups converted into alkyl on transfer
Parent terms: is a acyltransferase activity
Child terms with annotated genes: ATP citrate synthase activity (2); hydroxymethylglutaryl-CoA synthase activity (1); citrate synthase activity (1)
